response to water deprivation
Rattus norvegicus, Gene Ontology annotations

Any process that results in a change in state or activity of a cell or an organism (in terms of movement, secretion, enzyme production, gene expression, etc.) as a result of a water deprivation stimulus, prolonged deprivation of water.

Identifier: GO:0009414
Synonyms: response to dehydration; response to drought; response to thirst
Parent terms: is a response to stress; is a response to water
Child terms with annotated genes: cellular response to water deprivation (3)
Aspect: biological process
Evidence codes: IEA electronic annotation; IEP expression pattern; ISO sequence orthology

Genes annotated directly (3):
- Jund (JunD proto-oncogene, AP-1 transcription factor subunit): involved in, IEP PMID:22827527
- Lrp11 (LDL receptor related protein 11): involved in, IEA; ISO
- Umod (uromodulin): acts upstream of or within, ISO

Further genes annotated to more specific terms (3):
Aqp2 Avpr1a Sipa1
